Compound: AZD-5153
Species: Homo sapiens
Database: Probes & Drugs

Targets (9):
- BRD2 (bromodomain containing 2): inhibitor; biochemical pActivity 6.8
- BRD3 (bromodomain containing 3): inhibitor; biochemical pActivity 6.8
- BRD4 (bromodomain containing 4): inhibitor; biochemical pActivity 7.3; cellular pActivity 7.8
- BRD9 (bromodomain containing 9): biochemical pActivity 5.6
- BRDT (bromodomain testis associated): inhibitor; biochemical pActivity 6.65
- CCL2 (C-C motif chemokine ligand 2): biochemical pActivity 7.8; cellular pActivity 8.5
- CREBBP (CREB binding lysine acetyltransferase): biochemical pActivity 5.2
- TAF1 (TATA-box binding protein associated factor 1): biochemical pActivity 5.9
- TAF1L (TATA-box binding protein associated factor 1 like): biochemical pActivity 5.6
